# VPREB1

Organism: Homo sapiens
Source: Harmonizome dataset Pathway Commons Protein-Protein Interactions
Set type: interacting protein
Association: protein-protein associations from low-throughput or high-throughput protein-protein interaction data
Measurement: association by data aggregation

pre-B lymphocyte 1. The protein encoded by this gene belongs to the immunoglobulin superfamily and is expressed selectively at the early stages of B cell development, namely, in proB and early preB cells. This gene encodes the iota polypeptide chain that is associated with the Ig-mu chain to form a molecular complex which is expressed on the surface of pre-B cells. The complex is thought to regulate Ig gene rearrangements in the early steps of B-cell differentiation. Alternative splicing results in multiple transcript variants. [provided by RefSeq, Jan 2015] (NCBI Entrez Gene Database, 7441)

Genes (5):
ABL1 LGALS1 IGHM VPREB3 IGLL1

Link: http://www.ncbi.nlm.nih.gov/gene/7441
